Organism: Caenorhabditis elegans
Source: WormEnrichr library RNAi Phenotypes WormBase 2018
Set type: genes associated with a phenotype

Genes (16):
- rsp-2 (putative splicing factor, arginine/serine-rich 2)
- gasr-8 (uncharacterized protein)
- grl-17 (Ground-like domain-containing protein)
- E03H4.8 (COPA/B second beta-propeller domain-containing protein)
- nath-10 (RNA cytidine acetyltransferase)
- mff-2 (Mitochondrial fission factor)
- gtf-2H1 (BSD domain-containing protein)
- wdr-12 (Ribosome biogenesis protein WDR12 homolog)
- C47E8.11 (uncharacterized protein)
- clec-205 (C-type lectin domain-containing protein)
- toe-1 (HEAT repeat-containing protein 1 homolog)
- E02H1.1 (putative dimethyladenosine transferase)
- F26E4.7 (FAS1 domain-containing protein)
- rsp-1 (putative splicing factor, arginine/serine-rich 1)
- let-716 (rRNA biogenesis protein RRP5)
- gpx-1 (Glutathione peroxidase 1)

Gene set: sperm morphology variant WBPhenotype:0000388
